microRNA set: SCARNA10
Species: Homo sapiens
Database: miEAA, NPInter precursor

microRNAs (2):
hsa-mir-98, hsa-mir-196a-2
